decreased circulating renin level
Mus musculus, Mouse Genome Informatics, Mammalian Phenotype annotations of single-gene genotypes

reduced blood level of the enzyme which is secreted by the kidney and cleaves a bond in angiotensionogen to generate angiotensin I

Identifier: MP:0003353
Synonyms: reduced circulating renin level
Parent terms: is a abnormal circulating renin level; is a decreased circulating enzyme level

Genes whose perturbation gives this phenotype (9):
- Adcy3 (adenylate cyclase 3): Adcy3<tm1Drs>/Adcy3<tm1Drs> PMID:19174512
- Agtr1a (angiotensin II receptor, type 1a): Agtr1a<tm1Ecl>/Agtr1a<tm1Ecl> PMID:17607364
- Cyp11b1 (cytochrome P450, family 11, subfamily b, polypeptide 1): Cyp11b1<tm1Chjk>/Cyp11b1<tm1Chjk> PMID:19029289
- Npr1 (natriuretic peptide receptor 1): Npr1<tm1Mae>/Npr1<tm1Mae> PMID:9405681
- Ren1 (renin 1 structural): Ren1<tm3Gom>/Ren1<tm3Gom> PMID:14563659; Ren1<tm3Gom>/Ren1<+> PMID:14563659; Ren1<tm1Tkh>/Ren1<tm1Tkh> PMID:15563565; 3 more
- Slc12a1 (solute carrier family 12, member 1): Slc12a1<tm1Haca>/Slc12a1<tm1Haca> PMID:16807402; Slc12a1<urehr3>/Slc12a1<urehr3> PMID:20219826
- Slc4a5 (solute carrier family 4, sodium bicarbonate cotransporter, member 5): Slc4a5<tm1.1Boet>/Slc4a5<tm1.1Boet> PMID:22082831
- Sucnr1 (succinate receptor 1): Sucnr1<tm1Lex>/Sucnr1<tm1Lex> PMID:18535668
- Tgfb1 (transforming growth factor, beta 1): Tgfb1<tm1Mki>/Tgfb1<tm1Mki> PMID:23503843
